Gene set: periauricular skin pits
Species: Homo sapiens
Database: Harmonizome dataset HPO Gene-Disease Associations
Description: Benign congenital lesions of the periauricular soft tissue consisting of a blind-ending narrow tube or pit. (Human Phenotype Ontology, HP_0100277)
Link: http://compbio.charite.de/hpoweb/showterm?id=HP:0100277
Set type: phenotype
Association: gene-phenotype associations by mapping disease genes to disease phenotypes
Measurement: association by data aggregation

Genes (19):
B3GLCT, EIF2AK3, EYA1, GATA4, GATA6, GDF1, GPC3, GSC, JAG1, KCNJ2, KMT2D, NKX2-5, PAX1, RAB23, SALL1, SIX1, TBX1, TFAP2A, ZFPM2
